# PHTF2 (putative homeodomain transcription factor 2)

Organism: Homo sapiens
Source: ChIP-Atlas target genes
Method: ChIP-seq peaks within 1 kb of the transcription start site, averaged over public experiments; at most 1,000 genes are listed

Genes ranked by mean peak score (90):
- WDR74 (WD repeat domain 74)
- DNAJB4 (DnaJ heat shock protein family (Hsp40) member B4)
- SIRT4 (sirtuin 4)
- USP17L5 (ubiquitin specific peptidase 17 like family member 5)
- USP17L30 (ubiquitin specific peptidase 17 like family member 30)
- USP17L29 (ubiquitin specific peptidase 17 like family member 29)
- USP17L28 (ubiquitin specific peptidase 17 like family member 28)
- USP17L27 (ubiquitin specific peptidase 17 like family member 27)
- USP17L26 (ubiquitin specific peptidase 17 like family member 26)
- USP17L25 (ubiquitin specific peptidase 17 like family member 25)
- USP17L24 (ubiquitin specific peptidase 17 like family member 24)
- OPLAH (5-oxoprolinase, ATP-hydrolysing)
- PPP6R3 (protein phosphatase 6 regulatory subunit 3)
- HSPA1B (heat shock protein family A (Hsp70) member 1B)
- DDAH2 (DDAH family member 2, ADMA-independent)
- SLC35A2 (solute carrier family 35 member A2)
- HEXIM1 (HEXIM P-TEFb complex subunit 1)
- HSPA1L (heat shock protein family A (Hsp70) member 1 like)
- HSPA1A (heat shock protein family A (Hsp70) member 1A)
- NUP214 (nucleoporin 214)
- MYLIP (myosin regulatory light chain interacting protein)
- GSTA4 (glutathione S-transferase alpha 4)
- TRA2B (transformer 2 beta homolog)
- UBC (ubiquitin C)
- CDC42EP4 (CDC42 effector protein 4)
- FTL (ferritin light chain)
- HSPB1 (heat shock protein family B (small) member 1)
- SCAMP3 (secretory carrier membrane protein 3)
- DNAJB1 (DnaJ heat shock protein family (Hsp40) member B1)
- C12orf57 (chromosome 12 open reading frame 57)
- SRSF3 (serine and arginine rich splicing factor 3)
- FKBP4 (FKBP prolyl isomerase 4)
- ACTB (actin beta)
- HNRNPA2B1 (heterogeneous nuclear ribonucleoprotein A2/B1)
- CBX3 (chromobox 3)
- GAGE2C (G antigen 2C)
- GAGE2B (G antigen 2B)
- GAGE2A (G antigen 2A)
- NUCB1 (nucleobindin 1)
- STIP1 (stress induced phosphoprotein 1)
- CSKMT (citrate synthase lysine methyltransferase)
- C11orf98 (chromosome 11 open reading frame 98)
- AMDHD2 (amidohydrolase domain containing 2)
- HSPA8 (heat shock protein family A (Hsp70) member 8)
- CDKN1A (cyclin dependent kinase inhibitor 1A)
- CPEB4 (cytoplasmic polyadenylation element binding protein 4)
- SOD2 (superoxide dismutase 2)
- NPAS4 (neuronal PAS domain protein 4)
- USP32 (ubiquitin specific peptidase 32)
- HMGA1 (high mobility group AT-hook 1)
- PGGHG (protein-glucosylgalactosylhydroxylysine glucosidase)
- MAT2A (methionine adenosyltransferase 2A)
- NUP155 (nucleoporin 155)
- AHNAK (AHNAK nucleoprotein)
- POLDIP3 (DNA polymerase delta interacting protein 3)
- PRAME (PRAME nuclear receptor transcriptional regulator)
- ENGASE (endo-beta-N-acetylglucosaminidase)
- MRPL53 (mitochondrial ribosomal protein L53)
- SPTAN1 (spectrin alpha, non-erythrocytic 1)
- SETD5 (SET domain containing 5)
- CBX4 (chromobox 4)
- TPM3 (tropomyosin 3)
- TPI1 (triosephosphate isomerase 1)
- POLR2J3 (RNA polymerase II subunit J3)
- TFRC (transferrin receptor)
- H1-2 (H1.2 linker histone, cluster member)
- MCM7 (minichromosome maintenance complex component 7)
- CITED2 (Cbp/p300 interacting transactivator with ED-rich tail 2)
- AP4M1 (adaptor related protein complex 4 subunit mu 1)
- UBB (ubiquitin B)
- ARL4A (ARF like GTPase 4A)
- ZNF280A (zinc finger protein 280A)
- PNP (purine nucleoside phosphorylase)
- BCLAF1 (BCL2 associated transcription factor 1)
- MAPK1 (mitogen-activated protein kinase 1)
- DNAJB6 (DnaJ heat shock protein family (Hsp40) member B6)
- H2BC15 (H2B clustered histone 15)
- H2AC15 (H2A clustered histone 15)
- EPAS1 (endothelial PAS domain protein 1)
- SERPINH1 (serpin family H member 1)
- NUDC (nuclear distribution C, dynein complex regulator)
- H2BC5 (H2B clustered histone 5)
- OAZ1 (ornithine decarboxylase antizyme 1)
- H4C3 (H4 clustered histone 3)
- DEDD2 (death effector domain containing 2)
- MRPL40 (mitochondrial ribosomal protein L40)
- HIRA (histone cell cycle regulator)
- SINHCAF (SIN3-HDAC complex associated factor)
- EIF4A2 (eukaryotic translation initiation factor 4A2)
- MED15 (mediator complex subunit 15)
